# Vaccinia virus Ankara 150k A-type inclusion protein (ATI) f1

Organism: Homo sapiens
Source: Enrichr library Virus-Host PPI P-HIPSTer 2020
Set type: human proteins that interact, or are predicted to interact, with a virus or viral protein
Resource: http://phipster.org/

Genes (257):
ABTB3 ANKRD46 APC APP ARHGAP17 ARHGEF38 ARHGEF4 ARX ASAP1 ATM ATP1B1 ATP5F1A ATP5F1B ATP5MC1 ATP5MC2 ATP5MC3 ATP6V0C ATP6V1A ATP6V1B1 ATP6V1B2 BAG3 BAG4 BAIAP2L2 BARHL2 BIN1
BRCA1 CAPN2 CDC5L CDX4 CENPA CFTR CHCHD7 CHMP7 CHRFAM7A COQ7 COX4I1 CTNNA1 CTNNA2 CTNNB1 CUL1 CUL3 DAXX DMD DNAJC1 DNM1 DNM1L DR1 DSP DST DYNC1H1
ELAVL1 EP300 EPB41 EPYC ERVK-8 ESR1 EVPLL EZR FCHSD1 FGA FGB FGG FLNC FRMD7 FTH1 FTH1P19 FTHL17 FTL FTMT GNA11 GNAQ GPA33 GRB2 GRK2 GSTT2
GSTT2B H2AC1 H2AC11 H2AC12 H2AC14 H2AC18 H2AC20 H2AC25 H2AC4 H2AC6 H2AC7 H2AJ H2AP H2AX H2AZ1 H2AZ2 H2BC1 H2BC18 H2BC21 H2BC26 H2BC3 H2BC4 H2BC5 H2BW2 H3-3A
H3-4 H3-5 H3C1 H4C1 HDAC1 HES1 HEXIM1 HGS HMGB1 HMX3 HOMEZ HOXA1 HOXA10 HOXA2 HOXD3 HSCB HSPA8 ILK IQCF3 KALRN KPNA2 KRT9 LARS1 LCORL LHX6
LHX8 LIG4 LRFN4 LRRC37A MACF1 MACROH2A1 MACROH2A2 MAFG MAPRE1 MAVS MAX MCF2L MEIS3 MEIS3P1 MEIS3P2 MIS18BP1 MRPL44 MRPL47 MSN MSX1 MTSS2 MXRA8 NEDD8 NEDD9 NF2
NFYC NKX2-2 NKX2-6 NKX6-1 NKX6-2 NKX6-3 NPY6RP ODAD2 OR6S1 OTP P08107 P0C6E5 PACSIN3 PBX1 PFDN1 PIK3R1 PIK3R2 PIK3R3 PLPP4 POTED POU3F1 PPFIA4 PPP1CA PPP1CB PPP1CC
PPP2CA PPP2CB PPP4C PPP5C PPP6C PRKAA2 PRLR PRPF40A PRRX1 PSMD1 PTK2B PTPN21 QKI RAD23B RGS9BP ROCK1 RTN4RL2 SDHC SEC61A1 SFN SH3GL2 SIX4 SNX2 SOS1 SPO11
SPTA1 SPTAN1 SPTB SPTBN1 SPTBN2 SPTBN5 SQSTM1 SRC SSRP1 STAT1 STAT3 STK25 STK32A STMN4 STX1A STX1B SUMO2 SYNE1 SYNE2 TADA2A TAF12 TAF6 TAP2 TCERG1 TEX14
TLR3 TNNI1 TPM1 TPM4 TRIO TRIP10 TSNARE1 TUBA1A TUBA1B TUBA1C TUBA3C TUBA4A TUBB2A TUBB4B UBC UBD UCHL5 UQCR11 USF3 UTRN VARS1 VAX1 VPREB3 VSX2 XPO1
YWHAB YWHAE YWHAG YWHAH YWHAQ YWHAZ ZKSCAN3
